Organism: Homo sapiens
Source: miEAA, miRTarBase mature

microRNAs (14):
- hsa-miR-1224-3p
- hsa-miR-1252-5p
- hsa-miR-1271-5p
- hsa-miR-150-5p
- hsa-miR-183-5p
- hsa-miR-3622b-5p
- hsa-miR-378a-5p
- hsa-miR-4454
- hsa-miR-4795-5p
- hsa-miR-505-3p
- hsa-miR-6778-3p
- hsa-miR-6790-3p
- hsa-miR-6821-3p
- hsa-miR-96-5p

microRNA set: CWC25
